TG(18:3(6Z,9Z,12Z)/16:0/18:4(6Z,9Z,12Z,15Z))
Homo sapiens, Harmonizome dataset HMDB Metabolites of Enzymes

Link: http://www.hmdb.ca/metabolites/HMDB52881
Set type: metabolite
Association: protein-metabolite associations by manual literature curation
Measurement: association by literature curation

Genes (34):
APOA1, APOA4, APOA5, APOB, APOC3, APOE, CD36, CEL, CES1, CETP, CPT1A, CPT1B, CPT2, DGAT1, DGAT2, LIPA, LIPC, LIPE, LIPF, LIPG, LPL, MGLL, MOGAT1, MOGAT2, MOGAT3,
MTTP, P4HB, PLB1, PNLIP, PNLIPRP1, PNLIPRP2, PNPLA3, PNPLA4, SLC27A1
